Spontaneous abortion
Homo sapiens, DisGeNET, curated associations

UMLS: C0000786
Class: Pathologic Function

Associated genes (109):
- JAK2 (Janus kinase 2): score 0.40; CTD; 1 papers
- MGP (matrix Gla protein): score 0.40; CTD; 1 papers
- AGTR1 (angiotensin II receptor type 1): score 0.31; CTD; 1 papers
- IGF2 (insulin like growth factor 2): score 0.31; CTD; 1 papers
- AHR (aryl hydrocarbon receptor): score 0.30; CTD; 1 papers
- ALPG (alkaline phosphatase, germ cell): score 0.30; CTD; 1 papers
- APOE (apolipoprotein E): score 0.30; CTD; 1 papers
- ARNT (aryl hydrocarbon receptor nuclear translocator): score 0.30; CTD; 1 papers
- CEACAM1 (CEA cell adhesion molecule 1): score 0.30; CTD; 1 papers
- CD7 (CD7 molecule): score 0.30; CTD; 1 papers
- CD8A (CD8 subunit alpha): score 0.30; CTD; 1 papers
- CD68 (CD68 molecule): score 0.30; CTD; 1 papers
- CD69 (CD69 molecule): score 0.30; CTD; 1 papers
- CEACAM5 (CEA cell adhesion molecule 5): score 0.30; CTD; 1 papers
- COL1A1 (collagen type I alpha 1 chain): score 0.30; CTD; 1 papers
- COL1A2 (collagen type I alpha 2 chain): score 0.30; CTD; 1 papers
- COL4A6 (collagen type IV alpha 6 chain): score 0.30; CTD; 1 papers
- COL5A1 (collagen type V alpha 1 chain): score 0.30; CTD; 1 papers
- COL5A2 (collagen type V alpha 2 chain): score 0.30; CTD; 1 papers
- COL6A1 (collagen type VI alpha 1 chain): score 0.30; CTD; 1 papers
- COL6A3 (collagen type VI alpha 3 chain): score 0.30; CTD; 1 papers
- COL9A2 (collagen type IX alpha 2 chain): score 0.30; CTD; 1 papers
- COL13A1 (collagen type XIII alpha 1 chain): score 0.30; CTD; 1 papers
- CSF3 (colony stimulating factor 3): score 0.30; CTD; 1 papers
- CYP1A1 (cytochrome P450 family 1 subfamily A member 1): score 0.30; CTD; 2 papers
- CYP24A1 (cytochrome P450 family 24 subfamily A member 1): score 0.30; CTD; 1 papers
- DHFR (dihydrofolate reductase): score 0.30; CTD; 1 papers
- ECM2 (extracellular matrix protein 2): score 0.30; CTD; 1 papers
- ECM1 (extracellular matrix protein 1): score 0.30; CTD; 1 papers
- EMP1 (epithelial membrane protein 1): score 0.30; CTD; 1 papers
- FGF7 (fibroblast growth factor 7): score 0.30; CTD; 1 papers
- FN1 (fibronectin 1): score 0.30; CTD; 1 papers
- IFI6 (interferon alpha inducible protein 6): score 0.30; CTD; 1 papers
- GLS (glutaminase): score 0.30; CTD; 1 papers
- HABP2 (hyaluronan binding protein 2): score 0.30; CTD; 1 papers
- HSD17B1 (hydroxysteroid 17-beta dehydrogenase 1): score 0.30; CTD; 1 papers
- IFI35 (interferon induced protein 35): score 0.30; CTD; 1 papers
- IFNA10 (interferon alpha 10): score 0.30; CTD; 1 papers
- IGF1 (insulin like growth factor 1): score 0.30; CTD; 1 papers
- IGFBP1 (insulin like growth factor binding protein 1): score 0.30; CTD; 1 papers
- IGFBP3 (insulin like growth factor binding protein 3): score 0.30; CTD; 1 papers
- IGFBP6 (insulin like growth factor binding protein 6): score 0.30; CTD; 1 papers
- IL1B (interleukin 1 beta): score 0.30; CTD; 1 papers
- IL5RA (interleukin 5 receptor subunit alpha): score 0.30; CTD; 1 papers
- IL6 (interleukin 6): score 0.30; CTD; 1 papers
- IL9 (interleukin 9): score 0.30; CTD; 1 papers
- IL11 (interleukin 11): score 0.30; CTD; 1 papers
- IL12B (interleukin 12B): score 0.30; CTD; 1 papers
- IL16 (interleukin 16): score 0.30; CTD; 1 papers
- INHA (inhibin subunit alpha): score 0.30; CTD; 1 papers
- CXCL10 (C-X-C motif chemokine ligand 10): score 0.30; CTD; 1 papers
- ITGB4 (integrin subunit beta 4): score 0.30; CTD; 1 papers
- ITGB6 (integrin subunit beta 6): score 0.30; CTD; 1 papers
- CD82 (CD82 molecule): score 0.30; CTD; 1 papers
- LAMA4 (laminin subunit alpha 4): score 0.30; CTD; 1 papers
- LGALS3 (galectin 3): score 0.30; CTD; 1 papers
- LIF (LIF interleukin 6 family cytokine): score 0.30; CTD; 1 papers
- MAP2 (microtubule associated protein 2): score 0.30; CTD; 1 papers
- MGAT2 (alpha-1,6-mannosyl-glycoprotein 2-beta-N-acetylglucosaminyltransferase): score 0.30; CTD; 1 papers
- MMP7 (matrix metallopeptidase 7): score 0.30; CTD; 1 papers
- MMP11 (matrix metallopeptidase 11): score 0.30; CTD; 1 papers
- MMP12 (matrix metallopeptidase 12): score 0.30; CTD; 1 papers
- MMP15 (matrix metallopeptidase 15): score 0.30; CTD; 1 papers
- MMP19 (matrix metallopeptidase 19): score 0.30; CTD; 1 papers
- MUC4 (mucin 4, cell surface associated): score 0.30; CTD; 1 papers
- CEACAM6 (CEA cell adhesion molecule 6): score 0.30; CTD; 1 papers
- NCAM1 (neural cell adhesion molecule 1): score 0.30; CTD; 1 papers
- PAEP (progestagen associated endometrial protein): score 0.30; CTD; 1 papers
- PGF (placental growth factor): score 0.30; CTD; 1 papers
- PRLR (prolactin receptor): score 0.30; CTD; 1 papers
- KLK10 (kallikrein related peptidase 10): score 0.30; CTD; 1 papers
- PTGIS (prostaglandin I2 synthase): score 0.30; CTD; 1 papers
- PTHLH (parathyroid hormone like hormone): score 0.30; CTD; 1 papers
- RBP4 (retinol binding protein 4): score 0.30; CTD; 1 papers
- SERPINB3 (serpin family B member 3): score 0.30; CTD; 1 papers
- SERPINB4 (serpin family B member 4): score 0.30; CTD; 1 papers
- SST (somatostatin): score 0.30; CTD; 1 papers
- TFRC (transferrin receptor): score 0.30; CTD; 1 papers
- TGFB1 (transforming growth factor beta 1): score 0.30; CTD; 1 papers
- TGFBI (transforming growth factor beta induced): score 0.30; CTD; 1 papers
- TGFBR1 (transforming growth factor beta receptor 1): score 0.30; CTD; 1 papers
- TIMP2 (TIMP metallopeptidase inhibitor 2): score 0.30; CTD; 1 papers
- TIMP3 (TIMP metallopeptidase inhibitor 3): score 0.30; CTD; 1 papers
- TNR (tenascin R): score 0.30; CTD; 1 papers
- TRAF1 (TNF receptor associated factor 1): score 0.30; CTD; 1 papers
- TNFSF13 (TNF superfamily member 13): score 0.30; CTD; 1 papers
- TNFSF10 (TNF superfamily member 10): score 0.30; CTD; 1 papers
- CD164 (CD164 molecule): score 0.30; CTD; 1 papers
- CD84 (CD84 molecule): score 0.30; CTD; 1 papers
- CD163 (CD163 molecule): score 0.30; CTD; 1 papers
- CRISP3 (cysteine rich secretory protein 3): score 0.30; CTD; 1 papers
- FST (follistatin): score 0.30; CTD; 1 papers
- IFI44 (interferon induced protein 44): score 0.30; CTD; 1 papers
- SPAG5 (sperm associated antigen 5): score 0.30; CTD; 1 papers
- CD226 (CD226 molecule): score 0.30; CTD; 1 papers
- DIAPH2-AS1 (DIAPH2 antisense RNA 1): score 0.30; CTD; 1 papers
- IL24 (interleukin 24): score 0.30; CTD; 1 papers
- MAPRE3 (microtubule associated protein RP/EB family member 3): score 0.30; CTD; 1 papers
- SDF2L1 (stromal cell derived factor 2 like 1): score 0.30; CTD; 1 papers
- FLRT3 (fibronectin leucine rich transmembrane protein 3): score 0.30; CTD; 1 papers
- FETUB (fetuin B): score 0.30; CTD; 1 papers
- CHIA (chitinase acidic): score 0.30; CTD; 1 papers
- ACKR4 (atypical chemokine receptor 4): score 0.30; CTD; 1 papers
- IL20RA (interleukin 20 receptor subunit alpha): score 0.30; CTD; 1 papers
- PCDHA3 (protocadherin alpha 3): score 0.30; CTD; 1 papers
- MMP26 (matrix metallopeptidase 26): score 0.30; CTD; 1 papers
- LGALS14 (galectin 14): score 0.30; CTD; 1 papers
- ACE2 (angiotensin converting enzyme 2): score 0.30; CTD; 1 papers
- CSRNP3 (cysteine and serine rich nuclear protein 3): score 0.30; CTD; 1 papers
